Organism: Mus musculus
Source: MSigDB 2026.2.Mm, GO biological process

Members (5):
- Nat10 (N-acetyltransferase 10)
- Nsun4 (NOL1/NOP2/Sun domain family, member 4)
- Alkbh1 (alkB homolog 1, histone H2A dioxygenase)
- Nsun2 (NOL1/NOP2/Sun domain family member 2)
- Nsun3 (NOL1/NOP2/Sun domain family member 3)

Set: GOBP_TRNA_WOBBLE_CYTOSINE_MODIFICATION
tRNA wobble cytosine modification
Exact source: GO:0002101
